Antigen Presentation: Folding assembly and peptide loading of class I MHC
Homo sapiens, miEAA, miRPathDB Reactome mature

microRNAs (8):
- hsa-miR-6750-5p
- hsa-miR-6854-5p
- hsa-miR-875-3p
- hsa-miR-148a-3p
- hsa-miR-429
- hsa-miR-491-3p
- hsa-miR-6822-5p
- hsa-miR-152-3p
